Organism: Mus musculus
Source: Alliance of Genome Resources disease annotations
Evidence codes: IEA electronic annotation

Associated genes (1):
- Tnni3 (troponin I, cardiac 3): implicated via orthology, IEA based on TNNI3 (Hsa)

Disease: dilated cardiomyopathy 2A
A dilated cardiomyopathy that has material basis in mutation in the TNNI3 gene on chromosome 19q13.
Identifier: DOID:0110460
Synonyms: CARDIOMYOPATHY, CONGESTIVE, AUTOSOMAL RECESSIVE; CMD2A
Parent terms: is a autosomal recessive disease; is a dilated cardiomyopathy
